ZNF615 (zinc finger protein 615)
Homo sapiens, ChEA3 tissue library, heart

Content: genes co-expressed with the factor in samples of this tissue

Co-expressed genes (300):
MORC3, ZNF17, CUL5, ZNF12, ZNF181, AP5M1, ZNF33A, TTC21B, ZNF14, ZNF546, KRIT1, ZNF780B, ZBTB1, ZNF304, MKLN1, ZNF790, ZNF776, ZNF44, FAM135A, ZNF480, LONP2, SMAD5, KIAA1143, ZNF548, PEX1,
POLK, ZBTB44, SNX13, QTMAN, MIER3, FNIP1, TRPM7, MCPH1, ZNF680, INO80D, ZFX, ZNF41, ZFYVE16, AFG1L, THAP9, DENND1B, AGGF1, PIK3CA, ATF2, MAP3K2, HYCC2, ZNF529, ZNF432, RBAK, MLH3,
YOD1, ZNF658, KRABD5, XIAP, ATE1, ERCC6L2, ITCH, ZNF614, KAT6B, LIN7A, OPA1, SETDB2, SEPSECS, ZNF595, PNRC2, TMEM106B, ZDHHC17, ARHGAP12, KLF12, CCNT2, ZNF248, CRPPA, TMEM170B, ZNF559, UBR1,
THUMPD1, EFCAB13, SWT1, ZNF470, APC, EPC2, OXR1, RICTOR, EFCAB7, MFAP3, ACVR2A, CFAP418, MYO9A, PIBF1, ARHGAP5, RNF19A, APPL1, ARFGEF1, ZC3H12C, RAB11FIP2, TAF9B, SLK, STAM2, CDKL5, ZNF880,
DOP1A, ZNF283, FCHO2, MTHFD2L, ELF2, DNAJC27, DPY19L4, SPG11, IBTK, ARMC8, ZBTB25, LTN1, FBXL3, LRRC58, ZNF549, SP4, LNPEP, TRAPPC8, ZNF510, ZNF75D, DIS3L, ZNF527, ZNF141, USP8, ZNF721,
MTMR9, GPATCH2L, AGTPBP1, ASXL2, VPS54, ZNF254, SLC25A53, PJA2, FOXN2, HECTD1, EDRF1, ZBTB41, CAPN7, NEK1, MTO1, ZNF91, PLCL2, ZNF772, BTBD8, ZNF570, CREB1, ZNF518B, MINDY2, SCAF11, PUS7L,
POLR2B, ANKRD26, UBE3A, AEBP2, ZNF684, MPDZ, LMBR1, GCFC2, ZNF619, GUCY1A2, ANGEL2, FPGT, PDIK1L, LNX2, FILIP1, FASTKD2, C9orf72, PEX13, FAM13A, MAP4K3, UFL1, ZFP3, STAG1, RLF, DENND4C,
GUF1, ZNF426, NSUN3, ATP11B, GAS2, KRABD2, HEMK2, ZNF585B, RAB28, VPS8, NCOA2, ARL14EP, MICU3, ZBTB6, CTNNA3, FEM1B, ZNF543, ZNF829, CEP192, TMEM33, ZNF420, ZNF577, MIA3, HDAC9, KBTBD2,
ZNF230, ITSN2, SUZ12, ZNF542P, CLK4, MIA2, PLEKHF2, PIK3R4, ARK2N, NAB1, CCDC91, RAB33B, DHX29, ZMYM5, BTBD3, PHLDB2, STK3, MRPL42, GK, NBN, FBXO34, PKN2, HOMER1, ERI2, GTPBP10,
RP11-213G2.3, CEP350, CEP85L, ZNF644, LYSMD3, SETX, DYRK1A, GIGYF2, DDX6, ICE2, RORA, VCPIP1, CPNE3, AKAP11, N4BP2L2, CEPT1, MANEA, ZNF594, ATL2, ZNF37A, RAD50, CASD1, ZNF333, LRRC40, ALS2,
MRPS30, INTS2, OSGEPL1, ZYG11B, LPP, SECISBP2L, RASAL2, NAPG, CTD-2245F17.3, CSRNP3, SYNJ2BP, ZNF354C, ZNF606, RBL2, NUFIP2, MEF2A, CBR4, ERAP1, DZIP3, IKZF2, FBXW7, PTAR1, ZNF224, TASOR, MAPK8,
TRPC1, PCM1, PDS5B, CYP39A1, RAPGEF2, ATAD2B, USP45, ZNF28, PNPLA8, CCDC121, DENND6A, CHM, FAABTP, KATNAL1, PLD1, THUMPD3, LRPPRC, BRD10, ZNF569, ZNF415, NHLRC3, SENP7, ZNF37BP, ZNF836, NLGN1
